APEH (Homo sapiens): relations recorded in MSigDB transcription factor motif sets

APEH has its expression controlled by ELK1; GABPA; GABPB2; SP1; TCF3; ZEB1.